Organism: Drosophila melanogaster
Source: FlyBase phenotype annotations (phenotypic class, or the anatomical structure affected)

Genes whose perturbation gives this phenotype (10):
- DAAM (Dishevelled Associated Activator of Morphogenesis): DAAM<Ex68> PMID:19052223
- sli (slit): sli<2> PMID:12526771
- tutl (turtle): tutl<01085> PMID:19686588
- Wnt5 (Wnt oncogene analog 5): Wnt5<400> PMID:21117153; Wnt5<400> PMID:15282154
- CadN (Cadherin-N): CadN<405> PMID:21283588
- Ced-12 (Ced-12): Ced-12<c06760> PMID:21283588
- mmy (mummy): mmy<GA74> PMID:16277981; mmy<GA760> PMID:16277981
- mbc (myoblast city): mbc<D11.2> PMID:21283588
- Sema1a (Semaphorin 1a): Sema1a<k13702>; Sema1a<k13702> PMID:23177958
- spg (sponge): spg<2> PMID:21283588

Phenotype: lateral longitudinal fascicle
Longitudinal fascicle that is found in a lateral position in the larval ventral nerve cord.
Identifier: FBbt:00015899
Parent terms: is a larval longitudinal connective
